# glutamate catabolic process (GO:0006538)

Organism: Rattus norvegicus
Source: miEAA, GO Annotations indirect mature

microRNAs (2):
rno-miR-500-3p, rno-miR-23a-3p
